# autosomal recessive distal hereditary motor neuronopathy 7

Organism: Danio rerio
Source: Alliance of Genome Resources disease annotations
Evidence codes: IEA electronic annotation

An autosomal recessive distal hereditary motor neuronopathy characterized by onset of lower leg weakness in the first decade and that has material basis in homozygous or compound heterozygous mutation in the VWA1 gene on chromosome 1p36.

Associated genes (1):
- vwa1 (von Willebrand factor A domain containing 1): implicated via orthology, IEA based on VWA1 (Hsa)

Identifier: DOID:0081426
Synonyms: distal hereditary motor neuropathy, autosomal recessive 7; hereditary motor neuropathy with myopathic features; HMNMYO; HMNR7
Parent terms: is a autosomal recessive distal hereditary motor neuronopathy; is a muscular dystrophy
